# proximal tubule development

Organism: Xenopus laevis
Source: Gene Ontology annotations
Aspect: biological process
Evidence codes: IMP mutant phenotype

The process whose specific outcome is the progression of the proximal tubule over time, from its formation to the mature structure. In mammals, the proximal tubule is a nephron tubule that connects Bowman's capsule to the descending thin limb of the loop of Henle. It has a brush border epithelial morphology.

Genes annotated directly (1):
- pax8.L (paired box 8 L homeolog): acts upstream of or within, IMP PMID:25446030

Further genes annotated to more specific terms (4):
- fzd8.L (frizzled class receptor 8 L homeolog)
- hey1.S (hes related family bHLH transcription factor with YRPW motif 1 S homeolog)
- invs.L (inversin L homeolog)
- wt1.S (WT1 transcription factor S homeolog)

Identifier: GO:0072014
Parent terms: is a nephron tubule development
Child terms with annotated genes: pronephric proximal tubule development (3); proximal tubule morphogenesis (2)
